GO term: mitochondrial large ribosomal subunit
Species: Caenorhabditis elegans
Database: Gene Ontology annotations
Description: The larger of the two subunits of a mitochondrial ribosome. Two sites on the ribosomal large subunit are involved in translation: the aminoacyl site (A site) and peptidyl site (P site).
Identifier: GO:0005762
Parent terms: is a organellar large ribosomal subunit; is a mitochondrial protein-containing complex; part of mitochondrial ribosome
Aspect: cellular component
Evidence codes: IBA biological aspect of ancestor; IEA electronic annotation; ISS sequence or structural similarity

Genes annotated directly (5):
- mrpl-55 (39S ribosomal protein L55, mitochondrial): part of, IEA; IBA
- mrpl-40 (Large ribosomal subunit protein mL40): part of, IEA; IBA
- Y95D11A.1 (Large ribosomal subunit protein mL52): part of, IEA
- mrpl-18 (Large ribosomal subunit protein uL18m): part of, ISS
- mrpl-41 (Large ribosomal subunit protein mL41): part of, IEA; ISS; IBA

Genes annotated directly: part of, IBA (27):
- mrpl-1 (39S ribosomal protein L1, mitochondrial)
- mrpl-10 (Large ribosomal subunit protein uL10m)
- mrpl-12 (Mitochondrial Ribosomal Protein, Large)
- mrpl-13 (Ribosomal protein L13)
- mrpl-15 (Large ribosomal subunit protein uL15m)
- mrpl-16 (Large ribosomal subunit protein uL16m)
- mrpl-17 (Large ribosomal subunit protein bL17m)
- mrpl-19 (Large ribosomal subunit protein bL19m)
- mrpl-2 (Large ribosomal subunit protein uL2 C-terminal domain-containing protein;Ribosomal_L2_C domain-containing protein)
- mrpl-21 (Large ribosomal subunit protein bL21m)
- mrpl-22 (Large ribosomal subunit protein uL22m)
- mrpl-28 (Large ribosomal subunit protein bL28m)
- mrpl-30 (39S ribosomal protein L30, mitochondrial)
- mrpl-32 (Large ribosomal subunit protein bL32m)
- mrpl-34 (Large ribosomal subunit protein mL43)
- mrpl-36 (Ribosomal protein)
- mrpl-38 (Large ribosomal subunit protein mL38)
- mrpl-4 (Large ribosomal subunit protein uL4m)
- mrpl-44 (Large ribosomal subunit protein mL44)
- mrpl-46 (Large ribosomal subunit protein mL46)
- mrpl-47 (Large ribosomal subunit protein uL29m)
- mrpl-50 (Large ribosomal subunit protein mL50)
- mrpl-53 (Mitochondrial Ribosomal Protein, Large)
- mrpl-54 (Large ribosomal subunit protein mL54)
- mrpl-9 (Large ribosomal subunit protein bL9m)
- mrps-18C (Large ribosomal subunit protein uL3m)
- mrps-30 (Mitochondrial Ribosomal Protein, Small)

Genes annotated directly: part of, ISS; IBA (4):
- mrpl-23 (Large ribosomal subunit protein uL23m)
- mrpl-49 (Large ribosomal subunit protein mL49)
- mrpl-11 (Large ribosomal subunit protein uL11m)
- mrpl-51 (Large ribosomal subunit protein mL51)
